Organism: Canis lupus familiaris
Source: Gene Ontology annotations
Aspect: biological process
Evidence codes: IBA biological aspect of ancestor; IEA electronic annotation; ISS sequence or structural similarity

Genes annotated directly (3):
- TLR9 (toll like receptor 9): involved in, IEA; ISS
- IL4 (interleukin 4): involved in, ISS
- TFRC (transferrin receptor): involved in, ISS

Genes annotated directly: involved in, IBA; IEA (6):
- CD38 (CD38 molecule)
- GPR183 (G protein-coupled receptor 183)
- SASH3 (SAM and SH3 domain containing 3)
- TNFRSF13C (TNF receptor superfamily member 13C)
- TNFSF13 (TNF superfamily member 13)
- TNFSF13B (TNF superfamily member 13b)

Genes annotated directly: involved in, IEA (10):
IRS2, PTPRC, EPHB2, NFATC2, CLCF1, BCL2, MIF, BST1, BMI1, A0A8I3PIW2

GO term: positive regulation of B cell proliferation
Any process that activates or increases the rate or extent of B cell proliferation.
Identifier: GO:0030890
Synonyms: positive regulation of B lymphocyte proliferation; positive regulation of B-cell proliferation; positive regulation of B-lymphocyte proliferation; up regulation of B cell proliferation; up-regulation of B cell proliferation; upregulation of B cell proliferation
Parent terms: is a regulation of B cell proliferation; is a positive regulation of lymphocyte proliferation; is a positive regulation of B cell activation
Regulates: positively regulates B cell proliferation
